# actin filament uncapping

Organism: Macaca mulatta
Source: Gene Ontology annotations
Aspect: biological process
Evidence codes: IEA electronic annotation

The removal of capping protein from the end of actin filaments to free the ends for addition, exchange or removal of further actin subunits.

Genes annotated directly (1):
- ACTN2 (actinin alpha 2): involved in, IEA

Further genes annotated to more specific terms (1):
CARMIL1

Identifier: GO:0051695
Synonyms: F-actin uncapping
Parent terms: is a positive regulation of actin filament depolymerization
Child terms with annotated genes: barbed-end actin filament uncapping (1)
